# ZNF93 (zinc finger protein 93)

Organism: Homo sapiens
Source: ChEA3 tissue library, hematopoietic
Content: genes co-expressed with the factor in samples of this tissue

Co-expressed genes (300):
COX6CP14, MTMR8, DNAJC19P1, E2F2, RP11-161H23.8, ZNF701, PIN4P1, ATG7, RP11-124G5.2, RPSAP36, RIPK1, CH17-39B16.2, RP11-1198D22.1, DCTD, BTN2A2, STMN1, HNRNPLP1, SLC25A5P4, IL15RA, LRP5L, CYP4A22, PLAA, RP11-403N16.5, FRG1FP, SRSF10,
SQOR, OR7E59P, EZH2P1, RP11-346C16.6, ACBD6, FMR1, TARDBPP1, BARD1, BRD3OS, TULP4, RGS9, SNX24, SOSTDC1, CGA, ABC13-47656900H15.1, RP11-124L9.1, CNOT9, MIER1, RPL21P28, RP11-423H2.1, RP11-5A11.2, FANCI, DDB2, RP11-98J23.2, RP11-1070B7.1,
COQ10B, OR8S1, ARHGAP42P5, THUMPD1, AGBL2, PTBP2, MCM6, TRIM45, PLGLA, AP3M1, ADCY2, AC097721.1, DHX8, KCNAB1, CLDN4, CHM, C1orf87, MS4A10, CORIN, PCBP2P3, HMGB1P39, OR6R2P, SMDT1, FBXW10, CX3CL1,
SUCLG1, SNRNP200, NTN5, ABCB5, SLC28A2, GRM4, RP11-123C21.2, PCDHGB8P, ZCCHC4, RP11-119H12.1, CHST6, TAF8, CHRNB4, PRORSD1P, ARHGEF4, PIWIL3, EXOSC7, PDE4C, ASB18, RP5-1059H15.1, RP11-44F14.1, KLK11, ANGPT2, CELP, MTND4P30,
AC010287.1, CH17-64J14.6, FLG2, RP11-454K7.2, WI2-88277B6.1, RP11-688D15.1, CTD-2138O14.1, RP3-466I7.1, BTBD10P2, RP1-59B16.1, RP11-385M4.2, CREG2, ACOT2, SYT16, ESR2, SCN2B, CENPU, DNA2, ELF5, GSTA8P, SLC44A3-AS1, WBP1LP7, ZC3H7A, NOTO, NICN1,
RP1-34L19.1, MAPT, AC073065.3, RP11-458I4.2, AC096775.2, E2F4, DEPDC5, ANKMY2, ALG6, RP6-43L17.1, RP11-597K23.1, DENND2A, ADAM29, RP1-76C18.1, ACBD7, AMD1P4, KCNK3, SASS6, SLC25A5P2, ZNF37BP, ZNF283, CTD-2036J7.1, NOP58, TLCD2, PRR15,
FAIM, PUS10, AC092570.3, NUDT19, NDUFS1, IL12A, EID2B, CCDC40, WWC3, KCTD19, APOC1P1, LEP, ADRA1A, TBCCD1, MAS1, GRAMD2A, TMEM52B, CCDC167, ZDHHC6, TMC7, RP11-809N15.3, RHPN2, NDUFAF6, ZNF562, HAMP,
FAM153CP, ALG1L1P, CBX3P7, DSTNP2, ZNF713, RP11-375N15.1, AC012454.4, MRPL42, HELLS, RP11-576N17.3, RP11-347C12.3, PCDHA4, PTCD2, EFCAB14P1, ZNF382, ANKRD40, ANKS1B, PLA2G4C, HSPE1-MOB4, NDE1P2, MYH7B, RP11-844G16.1, PLA2G4D, CTD-2554C21.2, SIDT1,
CCDC38, RP11-49E18.1, GPR137B, KIR3DX1, NTAQ1, RNF207, YAF2, AGO3, ABCG5, RP11-473P24.2, GINS3, GBP6, WDR76, RNF180, SRL, DRC3, ZNF764, PEAK3, PTGES3P1, GINS4, DMBT1L1, RP11-361M4.1, MTFMT, SPACA6, MISO1,
MOGAT3, ATAD2, AC007395.4, SLX4IP, HMGN2P19, RPSAP2, RPL7P29, SLC30A2, ZNF626, CTD-3105H18.18, CTD-3092A11.1, DMC1, RPL23AP27, UPK3BL1, SUMO2P2, RPSAP13, CATSPERB, SAMM50, NPTXR, RFWD3, PER2, RNF157, ADRB3, RP11-726G1.1, TMEM134,
FITM2, SAMD5, SLC29A4, SIGLEC11, KLF17, ATP6V1A, ANKRD20A1, NDUFB8P1, HNRNPH1, DDX50P2, RABGGTB, FER1L4, BSND, AC092651.1, AC008427.2, FAM186A, HES2, ONECUT3, EEF1GP8, AC092933.4, ZNF843, SMIM8, RP11-47I22.4, CTD-2027G2.1, KRT15,
BCL9, GPR37L1, GALNT15, RP3-352A20.1, ZIM3, CLMN, RPS3AP5, TRPV3, AL353662.1, NPFFR1, IL17RD, RP11-791G16.2, PSMD10P2, CNPY4, RRAGD, ZNF385C, CDH4, DOCK8-AS1, VAPB, ZGRF1, FBLN7, CYP4B1, CECR2, GGT6, RP11-113D6.10
